Organism: Homo sapiens
Source: MSigDB 2026.2.Hs, GO biological process

Members (15):
DLL1, RAD21, AKAP12, PRKCA, CASP9, TREM2, TP53, CCL2, PRKCD, CASP3, TRAF2, PRKCH, PRKCI, TNFRSF21, GAS6

Set: GOBP_GLIAL_CELL_APOPTOTIC_PROCESS
glial cell apoptotic process
Exact source: GO:0034349
